GO term: homocitrate synthase activity
Species: Candida parapsilosis CDC317
Database: Gene Ontology annotations
Description: Catalysis of the reaction: 2-oxoglutarate + acetyl-CoA + H2O = CoA + H+ + homocitrate.
Identifier: GO:0004410
Parent terms: is a acyltransferase activity, acyl groups converted into alkyl on transfer
Aspect: molecular function
Evidence codes: IEA electronic annotation

Genes annotated directly (1):
- LYS22 (Lys22p): enables, IEA
